Structure: gon_herm_prsh_P
Species: Caenorhabditis elegans
Database: WormBase anatomy annotations
Description: Posterior epithelial sheaths of proximal arms, have muscle fibers
Identifier: WBbt:0004466
Parent terms: is a gon herm prsh P

Genes expressed here (1):
- lin-12 (lin-12/Notch intracellular domain): WBPaper00002277
